# UDP-α-D-xylose biosynthesis

Organism: Homo sapiens
Source: Biocyc, Enrichment Map gene sets

Genes (2):
UGDH, UXS1

Identifier: PWY-4821
